GO term: myelin sheath adaxonal region
Species: Rattus norvegicus
Database: Gene Ontology annotations
Description: The region of the myelin sheath nearest to the axon.
Identifier: GO:0035749
Parent terms: is a cellular anatomical structure; part of myelin sheath
Aspect: cellular component
Evidence codes: IDA direct assay; IEA electronic annotation; ISO sequence orthology

Genes annotated directly (6):
- Anxa2 (annexin A2): located in, ISO
- Cnp (2',3'-cyclic nucleotide 3' phosphodiesterase): located in, IDA PMID:16051705
- Mag (myelin-associated glycoprotein): located in, IDA PMID:375239; IEA; ISO
- Pals1 (protein associated with LIN7 1, MAGUK p55 family member): located in, IEA; ISO
- Pten (phosphatase and tensin homolog): located in, ISO
- Stx4 (syntaxin 4): located in, ISO
